GOBP_POSITIVE_REGULATION_OF_ORGANIC_ACID_TRANSPORT
Mus musculus, MSigDB 2026.2.Mm, GO biological process

positive regulation of organic acid transport

Exact source: GO:0032892

Members (63):
- Abat (4-aminobutyrate aminotransferase)
- Abcb11 (ATP-binding cassette, sub-family B member 11)
- Ace2 (angiotensin converting enzyme 2)
- Acsl1 (acyl-CoA synthetase long-chain family member 1)
- Acsl5 (acyl-CoA synthetase long-chain family member 5)
- Acsl6 (acyl-CoA synthetase long-chain family member 6)
- Adora2a (adenosine A2a receptor)
- Agt (angiotensinogen)
- Arhgef11 (Rho guanine nucleotide exchange factor 11)
- Arl6ip1 (ADP-ribosylation factor-like 6 interacting protein 1)
- Avp (arginine vasopressin)
- Avpr1a (arginine vasopressin receptor 1A)
- Avpr1b (arginine vasopressin receptor 1B)
- Cck (cholecystokinin)
- Cltrn (collectrin, amino acid transport regulator)
- Cyp4f15 (cytochrome P450, family 4, subfamily f, polypeptide 15)
- Dpysl2 (dihydropyrimidinase-like 2)
- Dtnbp1 (dystrobrevin binding protein 1)
- Edn1 (endothelin 1)
- Erfe (erythroferrone)
- Fabp3 (fatty acid binding protein 3, muscle and heart)
- Fxyd1 (FXYD domain-containing ion transport regulator 1)
- Gabbr1 (gamma-aminobutyric acid type B receptor subunit 1)
- Grik1 (glutamate receptor, ionotropic, kainate 1)
- Grin2b (glutamate receptor, ionotropic, NMDA2B (epsilon 2))
- Hrh3 (histamine receptor H3)
- Htr2c (5-hydroxytryptamine (serotonin) receptor 2C)
- Htr6 (5-hydroxytryptamine (serotonin) receptor 6)
- Il1a (interleukin 1 alpha)
- Il1b (interleukin 1 beta)
- Itgb1 (integrin beta 1 (fibronectin receptor beta))
- Kmo (kynurenine 3-monooxygenase)
- Map2k6 (mitogen-activated protein kinase kinase 6)
- Mapk9 (mitogen-activated protein kinase 9)
- Mif (macrophage migration inhibitory factor (glycosylation-inhibiting factor))
- Nr3c1 (nuclear receptor subfamily 3, group C, member 1)
- Ntsr1 (neurotensin receptor 1)
- Oxt (oxytocin)
- P2rx7 (purinergic receptor P2X, ligand-gated ion channel, 7)
- P2ry2 (purinergic receptor P2Y, G-protein coupled 2)
- Pla2g10 (phospholipase A2, group X)
- Pla2g3 (phospholipase A2, group III)
- Pla2g4a (phospholipase A2, group IVA (cytosolic, calcium-dependent))
- Pla2g6 (phospholipase A2, group VI)
- Pla2r1 (phospholipase A2 receptor 1)
- Psen1 (presenilin 1)
- Ptger2 (prostaglandin E receptor 2 (subtype EP2))
- Ptges (prostaglandin E synthase)
- Ptgs2 (prostaglandin-endoperoxide synthase 2)
- Rab3gap1 (RAB3 GTPase activating protein subunit 1)
- Slc12a2 (solute carrier family 12, member 2)
- Slc17a8 (solute carrier family 17 (sodium-dependent inorganic phosphate cotransporter), member 8)
- Slc36a2 (solute carrier family 36 (proton/amino acid symporter), member 2)
- Slc38a3 (solute carrier family 38, member 3)
- Slc6a1 (solute carrier family 6 (neurotransmitter transporter, GABA), member 1)
- Slc7a5 (solute carrier family 7 (cationic amino acid transporter, y+ system), member 5)
- Snap25 (synaptosomal-associated protein 25)
- Sstr4 (somatostatin receptor 4)
- Stxbp1 (syntaxin binding protein 1)
- Syt4 (synaptotagmin IV)
- Tnfrsf11a (tumor necrosis factor receptor superfamily, member 11a, NFKB activator)
- Tnfsf11 (tumor necrosis factor (ligand) superfamily, member 11)
- Trh (thyrotropin releasing hormone)
